Organism: Mus musculus
Source: miEAA, miRTarBase mature

microRNAs (4):
mmu-miR-429-3p mmu-miR-200c-3p mmu-miR-200b-3p mmu-miR-3079-5p

microRNA set: Ints6l
